Synaptic term: retrograde dendritic transport
Species: Homo sapiens
Database: SynGO expert annotations, shown on human orthologs
Identifier: GO:0098934
Parent terms: under dendritic transport

Genes annotated directly (1):
- KIF21B (kinesin family member 21B): (Intact tissue, Cultured neurons, Genetic transformation, Over-expression, Antibody, Electron Microscopy, Confocal, Y2H, IP + WB/MSMS) PMID 29949770
